# ONCODG1

Organism: Homo sapiens
Source: Harmonizome dataset CCLE Cell Line Gene Mutation Profiles
Set type: cell line
Association: gene-cell line associations by mutation of gene in cell line
Measurement: gene mutation by hybrid capture sequencing

Oxyphilic papillary thyroid carcinoma cell line. (BRENDA Tissue and Enzyme Source Ontology, BTO_0004847)

Genes (81):
PIK3C2G, CEP43, CDK11B, MAPKAPK3, HNF1A, FN1, MAP3K14, TTN, NKD2, TTBK1, ADAM17, ADAM28, ITPR2, MAML3, TRPS1, MYLK, NEK3, PIK3R1, RPS6KL1, RAD51B, MIEN1, DNMT1, RUNX1T1, PAX3, MAP3K1,
ECM1, AKAP12, GUCY2C, VEGFC, NEK9, DYRK1B, DDR2, FLI1, TP53, ALPK2, BCL11A, PKN2, NCAM1, MAP3K20, MAP3K5, POU2AF1, ACACA, PRKDC, RECQL4, KAT6B, SMURF2, UBE3B, LMTK2, GRIA3, FANCD2,
MAF, NR1H2, CHD8, CDK17, MECOM, MAPKAPK2, GTSE1, ABCC4, HIF1A, CACNB2, TLK1, PGR, NPM1, EPHA6, ADAM10, ILK, EDN1, STRADA, ALPK1, FNTA, PKHD1, TEC, URB2, CLTCL1, ASPH,
STK31, FZD1, MCM3AP-AS1, NFIA, MN1, CXCL12
